Organism: Mus musculus (genes given as human orthologs)
Source: Harmonizome dataset Allen Brain Atlas Adult Mouse Brain Tissue Gene Expression Profiles
Set type: tissue
Association: gene-tissue associations by differential expression of gene across tissues
Measurement: gene expression by in situ hybridization

High expression (1260):
CDH16, COX15, IL5, PKP4, IFNGR2, SMIM7, HHATL, ALDH3A1, TXNDC17, PCDHGB1, PIERCE1, WDR25, PRF1, TATDN3, FSCN2, GBGT1, NINJ2, C9orf43, GADD45G, SH2D6, STRA13, DUT, TENT4B, LRRC15, ANGPTL4,
PUS3, TRIM6, SLC25A21, KRT17, LARGE2, FBXO47, RDH12, ZBED5, PPP6C, HEPHL1, SERPINA5, WNT5B, CCL5, SLC9B1, SELPLG, CD274, TBC1D30, TGDS, OR52B2, MMP21, ANKRD17, GDPD4, NFIB, OSBPL11, DUSP2,
FBXO48, DDR2, MARCHF11, ORMDL2, NME6, MCTP1, HAS2, ZNF382, PCDHA13, TCEANC, AGBL3, ARHGEF28, PLIN3, ACTL6A, FCN1, CSN3, GPRC5A, CA1, MED9, CATSPERD, LYZL4, BDP1, GZMA, OR1Q1, KCNG2,
ENDOG, NUP210L, FAM47A, GUF1, KIAA0040, NMUR2, AMBP, MKRN2OS, RBM45, RALGPS1, ZNHIT2, GAL3ST2, NCAPG2, TAFA4, ENPP4, S100G, IGSF1, SNAPC2, S100A4, SLC22A2, MAP2K2, LYZL1, HOXD13, CIMIP5, CBL,
SLC10A7, OR4K1, TBK1, RAPSN, KANK1, SEMA3A, HAT1, SLC35D1, SLC60A1, GPR65, DMXL2, PM20D2, RABIF, YRDC, PAN2, FTMT, SSMEM1, H3C15, RNF183, ERI1, SLC45A2, ADCK5, PPP1R35, CHAC2, CHMP6,
ATXN3, FIGLA, SLC44A5, TEKT3, FIRRM, CHST6, PSMA8, ARL13A, DPP4, ARHGAP42, CERS3, OR1I1, LIPF, MXD1, PTPRT, AQP8, CEP95, MYOT, FAM217B, POLR1H, GLG1, DCSTAMP, PTPN1, GJB4, TRAPPC3L,
PIK3C2A, STON2, MATN2, CDKN3, RAB44, GBP2, OR7C1, HOXA6, MYOCD, LTBP1, PMM1, ZBTB26, TMEM69, CFAP299, SYT5, CHST9, SSB, PLCH1, SLC38A5, CD180, CD19, WDR20, PPP3R2, NPC1L1, TDRD6,
MRGPRD, NR0B2, ELF3, ASTL, QSOX2, SFRP4, HLA-A, QRFPR, IL5RA, FER1L5, RANBP17, SOX17, KCNK9, CXCR3, TTLL6, LAS1L, DNAL1, TFPI2, ENTPD8, MNX1, INHBC, STXBP5, HAS1, KCND1, GSTM1,
ATF5, LDLRAD3, OCEL1, TAF6L, PGAP1, PSME4, UQCC2, SLC35D2, PORCN, ZFP2, GABPA, ZNF469, CCDC73, PPP1R3D, ACOT4, BICDL2, RASL12, B4GALT3, VAMP5, LRRD1, CLEC4A, R3HDML, CST6, FBXL19, GEMIN6,
TNFRSF10A, AMPD1, GKN1, OTUB2, PNPLA5, HOXB4, ABR, ITGB3BP, ERBB3, ATXN7L3B, GXYLT1, WDR33, IFT52, CABIN1, MAMSTR, TMEM87A, EMP1, SIRPB1, VPS29, PIN1, CCL13, PRR15L, DUOX1, PTX4, MRPL41,
CYCS, MYO3A, ZNF778, SUN3, TAAR6, TMEM181, EIF2S1, MGAT4C, ATP10B, NXPE4, LRIT1, BBS1, CPSF4L, GABRR2, CCDC175, SEMA3G, SH3GLB2, PTPRO, IFI16, COPZ1, NUBPL, NEUROG2, B3GNT3, ZDHHC11, TNIK,
TCF15, LYPLAL1, GCAT, FBXL14, NSUN3, LY9, BMP2K, SLC43A3, ZBTB41, VGLL1, TNFAIP2, CCNYL1, SMCO2, PRKCE, LOC730159, GATA1, PFN4, ISM1, PUS10, CLHC1, A3GALT2, GPR3, TFAP2E, DDX6, ASPM,
BRPF3, TBC1D12, METTL5, ETFBKMT, AP1M2, USP51, OR10A2, ATAD2, CRABP1, KAT2A, FCER1G, RAPGEF5, CTRC, SPATA25, RHOH, PPARA, CRIP1, XIRP1, ITGB1BP2, SLCO4C1, MXD4, CS, SERPINB13, MED21, STON1,
GDF15, BACE2, UTS2B, ZC4H2, COX7A1, USF3, ERICH3, ACOT1, MFAP5, SAPCD2, MAP3K2, CDKN2A, MEI4, VPS36, UBR3, PLA2G4D, ZNF266, POLK, CEACAM19, UXT, HELT, ATP6V0B, OR13J1, MATCAP1, EIF5B,
OR8H1, ITGB6, TMEFF1, SCP2D1, LIPT1, IDS, NEIL2, MPDZ, KCNH6, OR10S1, ARRDC5, CENPO, RAB39B, CFAP418, SLC67A2, EPPIN, HMCN1, AKAP14, KPNA7, RABGAP1, KRT82, TOMM40, L3HYPDH, C5orf63, TAS2R31,
GTPBP4, FUT7, SLC7A7, DDX3Y, GRK5, LRRC25, CSGALNACT1, IGSF21, CLEC7A, PCSK5, FAM3C, DNAJC19, NDST4, BST1, SPACA1, TP53I13, NCKAP1L, KLHL42, SNX10, SCRN3, POLA1, CTTNBP2NL, EIF4B, KANSL1L, SP6,
ST3GAL5, FOSL2, BLOC1S3, BCL2A1, C7, ZMAT1, EFHC2, TYW5, SALL1, SERPINI1, CACNA2D1, SLC12A4, VAC14, SH3TC1, ZNF518A, DHRS9, DAB1, CHN1, AANAT, OR2T6, IL4I1, C1QTNF3, GK2, SKP2, IGSF8,
RB1CC1, XKR4, CDH17, LRCH4, KLRB1, CXXC1, RHOT2, AZIN1, HES1, LAMP2, ACSL4, AKAP7, KIAA0825, GTPBP2, COL7A1, CCDC27, LRP4, PABPC4L, SLC35A3, ANKDD1B, MAS1, RAB11FIP3, METAP1, MFGE8, GABRR1,
DHX9, SLC39A2, SLC24A4, SNTA1, RTN4IP1, TBC1D14, PLPP7, DDX19A, OR4K5, KRT75, KCNJ3, AFG1L, TIPE1, BFSP2, IRAG2, IL36A, ADAMTS13, UVSSA, LGR6, BAIAP2L2, ESR2, PTX3, TNFSF13B, STRAP, CRMP1,
CDH13, UBQLN4, CD177, GALNT7, PIP5K1A, ELP4, RALA, MYCBP, PCK1, PRDX2, HNRNPR, ZNF14, KCNIP3, TMEM245, NEMP2, IPO5, PITPNM2, EZH2, CREG2, METTL8, STAT2, PPP1R3F, HEATR5B, LBR, IQCF1,
H2BW2, CCDC80, GRB2, HMGN1, HSPG2, SETDB1, GOLGA4, TFF3, WIF1, IQCC, SEBOX, MOV10L1, ARPC1A, TSPAN31, ARF5, DDN, PARVB, APH1A, CIDEA, LIG4, NAA25, PRP4K, CLDN19, TPR, COG3,
RIMS4, MAPK12, PTHLH, KANK3, NDC80, NID1, FZD10, ETF1, UBE2K, SLC25A14, ADGRB1, USP42, STX7, SIT1, KLHL32, PI4K2B, CACNA1S, GRK3, ZNF865, LNX2, PGLYRP3, LDHA, PCDHA4, KIRREL2, SRSF9,
ALKBH1, PIN4, TECRL, LAMA4, MORN5, POLB, FILIP1L, TAFA2, DHX29, C5orf34, ASF1B, FAM76A, DHX35, SLFNL1, MAGEB5, PSTPIP1, IYD, CLPB, GPATCH8, MICAL2, WNT7B, PGGHG, RPRD1A, EMC2, RBM7,
APOLD1, MARCHF1, WDR17, ASB10, DOCK8, GUCY1A2, FGF4, FAM180A, TEX264, DEUP1, OR1L6, PRND, C9orf40, IGF1, RAB8B, C1D, ZNF365, WNT7A, RIPOR3, TSSK2, HMOX1, CNTN1, RASGEF1A, ABI1, TSN,
ELP1, COL4A3, STMND1, MED22, CSNK1A1, SERPINA11, DCST1, BRWD1, SH3BGRL3, SPATA22, BNIP3L, CHID1, RAC3, FRZB, FXYD4, SNX7, CACNA1H, CD3D, CALR3, DNAJB9, TM4SF20, PDE4DIP, PIK3AP1, ARMC8, SLC22A14,
C11orf91, OR52L1, LRRC66, SLC66A1, LAMC2, VSIG1, SRD5A2, ZNF182, PPP1R3B, TMEM220, SLC27A3, CSNK2A1, GCNT1, SERPINA12, FBXO4, VPS33A, NUDT15, HARS2, TUBGCP5, SRSF6, IQCH, GRIA3, NMT2, GIMAP8, INSC,
POLR2D, MARVELD1, CRY1, HOXA7, RASA2, CSDE1, SHC4, HILPDA, TBC1D23, ANKRD42, SELENOV, METTL9, TMEM114, HACL2, RUFY4, FBLN2, GNPTAB, DPYD, SCN3A, PPFIBP1, RAB12, AKAP8, PCDHGA11, UBQLN3, DHRS4,
DECR2, SENP2, CLDN8, AVIL, WDR59, PLEKHH2, NHP2, ODF4, FAM216A, SMTN, VCL, KAT7, ADD1, FKTN, IQCK, ATP6V0C, DLGAP2, PRG3, ATM, HSP90AB1, ATP8A1, TRA2A, SLC2A12, MED24, MTR,
ADAM33, TESPA1, GNG4, ADAMTS7, LYPD5, OR1N2, GPM6A, MBNL2, TRIM40, DCP1B, ART3, GPR141, ATP6V0D1, CCDC17, ALPK1, LDLRAD4, CCDC122, TNNT2, SBF2, CPSF1, PGAM1, GLB1L3, PLPP4, CREBBP, VIP,
SYT17, TENT5D, ELL2, C20orf173, CASP9, NMT1, NDNF, RTN4, SYF2, ZNF648, CES5A, OR5I1, PAOX, CNGB3, TRIM27, TNR, TM2D2, CPLX3, TMED7, PTGS2, PPP1R1A, FAM227B, SSUH2, SLC40A1, RORC,
EXOC5, TEAD4, DNAJA4, TPGS2, ASB11, GCFC2, ASCC3, TRMT1L, ACAP2, ACYP1, FIS1, FOXI1, ZMYND11, CLK4, SLCO2B1, EXD1, DCAF7, PLB1, AARD, FTCD, HEBP2, PDHA1, CPNE6, UBXN2B, ZNF174,
SLC12A1, B3GNT4, TIMD4, CHMP2A, MBOAT2, OTX1, TPO, RAB11FIP2, HOXB2, NPFF, CPA6, IGBP1, ANKS3, THEMIS, B3GAT1, TFF1, GNRH1, GRIP1, XRCC2, KBTBD12, ZNF444, CFAP90, FTSJ3, RAB32, MAP3K14,
HNRNPL, RGS14, IPO13, HCN3, OR1B1, C1QTNF4, TCEA3, RTN4RL2, HOXD8, RBM6, AMIGO1, OR51F2, FBXO25, FRY, SIDT1, DDX20, HTR1A, SHISA7, RAB22A, SLC6A14, AFM, RPE, SYNE4, DMRTA1, PTP4A3,
DCX, COL4A4, NAT8B, LMX1B, HOXC9, FREM2, KNTC1, MCOLN3, ERICH6, ABCC6, NIPAL3, TPPP, RPF2, KIF16B, SLC5A12, CLOCK, GPRC6A, UMPS, PCNX2, MBD4, TSPAN7, SYNGAP1, PPM1E, PDIA5, SCGB1A1,
RAPGEF1, PLEKHA5, CAPSL, CYP2C9, RFLNB, TMPRSS15, SMPX, BMP3, C11orf96, RBP3, NFXL1, TUT4, DENND1A, ACVR2A, MYOG, EFHC1, NHLH1, PLD4, OTULINL, C6orf62, TCAF1, BDNF, SMARCAD1, DLX4, OR56A4,
CA7, CD84, FAM220A, PUM1, CYP2C18, EDN2, IMPG2, RELB, NAGK, KRTAP15-1, GALNT4, E4F1, MTFP1, PNP, SNW1, GABRG3, OR8D4, GRIA1, ZNF416, SLTM, ISG20L2, FMO2, CD68, GFER, NDUFAF8,
ACAT1, MYRFL, CYSLTR2, PLEKHA2, CDK13, PCGF6, EGR2, DYNLL1, BTAF1, C1QTNF7, CLRN3, PLCD3, UBN1, ARPC5, FCF1, OR1L8, ATP23, ABCB11, APOF, CATSPERZ, NAPB, PIWIL2, PRKCA, ZNF595, CDH9,
ZMYND15, PRSS12, PTPRH, CLMB, TMEM94, LOC152586, PPIG, SETDB2, SP4, SNTG1, ZNF786, PDCD6, ZFP69, GRK4, TMEM151B, RFX3, GSE1, CBFA2T2, RASEF, WNT5A, KCNB2, FAR1, PPIL6, FBXL7, KRI1,
LUC7L2, SIRT7, UBE2E3, KCNT2, INVS, MAPK1, AKR1C4, BTRC, CRKL, TMEM63C, VPS4B, TAP2, RRAGD, SCHIP1, RSPO1, TAS2R10, ZFYVE26, FCRL5, PRPH2, SLC2A8, ABCA12, RPS6KA4, CD22, ENDOU, AHDC1,
DCTN6, FHL2, NSMF, LIPH, DDOST, MS4A2, PALMD, C3orf18, STXBP5L, GSTK1, PTPRG, PTPRA, ALAS2, FGFBP1, TECPR2, COQ8A, ZNF697, PCDHA2, BCL11A, CLIP1, NDST3, CCER1, TREML2, TMEM217, GAREM1,
OPCML, SULT2B1, SLITRK4, VPS26B, FBH1, PPP2CA, KCTD13, MRNIP, SH3TC2, VPS54, ZNF408, PLEKHM3, GPRIN1, ANKRD40, ZNF616, KCTD19, RNF43, TIA1, GPR156, RPL7L1, GPA33, PPRC1, TNRC6B, KALRN, NBEAL2,
AFG2A, DNMT3L, UBL5, BCORL1, MMP7, PLPP6, AQP7, CDHR1, NMB, CFL1, STUM, SLC25A38, SLC9A9, SMNDC1, DDIT3, ISY1-RAB43, WASF1, UCHL3, CTLA4, DGKB, PLEK, CHRNG, HSD17B1, DNTTIP2, LBX1,
KLHL22, KCNK4, BTNL2, TMEM202, EGFL6, SETD5, GSDMA, LOC100505767, CEACAM20, ARL15, NCCRP1, PDE6H, KLF13, UGT2B17, SUB1, DOHH, NUP188, RHOU, COL6A1, CNIH2, TMEM50A, TBC1D8B, ZDHHC23, CACTIN, DESI2,
HECTD4, GABRB3, TBCE, DLGAP1, SLC13A2, LANCL2, RAPGEF6, NIPA2, JAK1, TEX9, ABHD5, HNF4G, TXNRD2, C4orf17, ARHGEF16, INTS10, OR4K2, SUPT6H, PDLIM1, ABHD15, NRROS, ANKRD39, SIX6, YAP1, LOC101928220,
PCDH19, SHC2, DCHS1, STOM, ARMC2, GULP1, IL1RAPL1, TRMT1, EFNA4, KIF20A, MTMR6, MAP3K1, HOOK1, NIN, C5orf46, FBXO34, BOLA1, C16orf96, CCT6B, PHRF1, BET1, HIVEP3, ZNF729, DMXL1, HIVEP2,
EXOC3, C14orf93, ATP5PD, SLC1A1, CRYM, DGKZ, SIAH1, FER, SORBS3, PDSS2, PEDS1, DDB2, TMC1, LRRC38, TNFAIP3, TRIM31, POU2F2, TCEAL6, ARHGAP1, TAS2R42, ZBTB39, PLA2G12A, TRIP13, UGT2A1, BRINP3,
KRTCAP3, ZNF511, LUC7L3, TMEM82, SHISA5, MS4A7, FGF5, DSCAML1, NSG2, CCDC185, ZIC3, CREB1, RPH3AL, LTC4S, ING5, RTRAF, BPIFA3, NLRP9, LIN7A, CLEC1A, PAN3, SH2D5, UBE2B, SPMIP9, CELF5,
ODAD2, SCUBE2, ERICH1, KRT1, KIF21B, TPP2, SEMA4B, MAGEB1, TAF12, VHL, CR2, CACNG8, FOXA3, DUSP23, PLPPR5, PARP1, IL36R, KCNG3, SPCS1, PIGX, LIN54, FCHO1, ZDHHC16, CD2BP2, RDH16,
CSNK1G1, ADAM15, DNAJC10, SPRED3, HEATR1, PLPP5, GANAB, ATPAF2, IQCE, DXO, GK5, GIPC2, C8orf34, BMP8A, NLGN3, TFEB, GRXCR2, CASP4, IL31RA, PPWD1, DDX18, PRMT6, ARPC3, MYF5, AP5B1,
ARHGAP32, FAM171B, TICAM1, ACBD7, CEP57, DHX40, MIER1, KIF4A, UQCR11, DHFR, TBPL1, CCN3, SPTLC3, ARSI, PRKX, MAB21L3, PADI1, TOX3, OOSP2, LSR, TRANK1, EGR4, OR10C1, MTARC2, PREX1,
UBE2D3, OR4B1, SYCP3, NUMBL, EXT2, NUP155, PPP6R2, EGR1, SYDE2, GK

Low expression (351):
DNAJC12, ADAP2, SFTPD, WFDC9, COXFA4L3, IL12B, PMS1, FKBP7, ST6GALNAC1, TMEM208, ENAM, CREBL2, RAD1, ACER2, ESPNL, CENPL, ANXA10, AGTR2, SPINK5, FCGBP, NYX, GOLIM4, CFAP57, DACH1, CHST3,
TK1, KIF9, SLC7A10, MAP3K6, GEMIN7, MAB21L1, ALS2CL, ADGRG3, GRK1, CBLN1, NXT2, HOXA9, RIDA, MCM5, DNM3, CD209, EI24, COMMD2, HSPA12B, NR1I3, MRM1, RBMS3, P2RX7, HTR4, AEN,
AQP5, IL6ST, GCA, ST8SIA6, KATNIP, UBE2Q1, IL12RB1, IFNG, ALKBH2, TC2N, MOB2, COPRS, HMX1, ELOVL2, MRPL54, EIF2S3, COL1A1, BCL2L14, PROX2, TGM5, ALX1, ATG2A, RNF170, NT5C1B, MEX3A,
CCR4, COMMD8, RHOJ, NKRF, TMEM154, GUCA2A, PGF, TATDN2, VSIG8, EDN3, ANKRD27, TMED1, ZNF711, TTC21A, NUP37, CHRAC1, C2CD3, HES3, NXN, ESRP2, SMG9, PLEKHA8, FADD, CELSR1, PNPLA7,
EPHA8, ATP2A3, NSL1, LOC100652824, FAM149A, FGFR3, NUPR2, SLC35G1, PAXBP1, TIMP4, TMPRSS11A, ETFRF1, TMEM177, CDKN1B, CBR3, AIFM2, ZFAND1, UTP11, TAF1C, IL33, GOSR1, CIMAP2, NUDT17, PAQR7, ATOH8,
CDYL, TNNI1, WWTR1, ASPG, YIPF6, RFTN2, TSSK3, JUND, ALDH18A1, XKR6, CRYBB1, SPIDR, LYPD6B, CD151, CCR7, TAF7L, STARD10, SYTL1, AMPD2, ARAP3, YIF1B, ADAD1, SNIP1, GGACT, VSIG10L,
ELOVL1, RORA, ARHGAP9, C19orf81, CCDC187, PRODH2, HES6, ANKRD33, SLC16A1, GGH, MOB1A, LOXL2, IKZF2, PKHD1, FLII, ITPKB, AMIGO3, IL20RA, ATP7A, TMEM65, SH2D3C, TRIM7, NKAPL, TRIM72, PCOLCE2,
NUDT12, RLN3, CYP4F22, EDAR, SCX, G6PC3, IMPG1, CCDC13, OASL, PLCB2, RGS16, CAD, DENND4B, GPAM, ANGPT4, UCP3, EIF2B3, LPXN, MAGEE2, PCDHB16, ARHGEF40, WASHC4, SIGLEC9, ERAL1, PIGZ,
GBF1, GAREM2, SPATA4, TRMO, SPRTN, PMEL, TSPAN17, FMC1, LOC100505478, P2RY2, PRICKLE3, DDX51, NKIRAS2, TEN1, S100A9, DPPA5, FOXD2, SDSL, RABEP2, DRAM2, GCK, DELE1, NDUFV3, SLITRK6, ECE1,
AP5Z1, MUCL3, SGO1, IRX2, ZC3H12D, SALL2, WDFY2, ZFX, PYGL, ITGB4, KIRREL1, CLGN, TRPV6, LSM6, STYK1, MVB12B, MSR1, ADIPOR2, NDUFB7, LRRCC1, PIWIL4, PRR29, EBF1, CDKN2D, ELOA,
HMG20B, PRSS36, TCP11L1, GREB1, CYREN, ABRAXAS2, RETSAT, MAD2L2, OARD1, ZCWPW2, GPLD1, PLEKHA4, MCC, ITPRIPL1, MAFG, GNG5, METTL15, ITGAX, SH3BGRL, RDX, CDC25A, CFAP276, PPP1R14D, FOXO4, RERE,
EMILIN3, RSPO4, SEC16B, ZNHIT6, TMEM43, CSTB, HK2, ADAMTS14, SMAD5, BAZ2B, STK26, GSTO2, CATSPER1, MYLK3, OCA2, SNCG, OGG1, EVPL, RUNDC3B, TNNI2, HPS3, SLC9D1, MRPS10, LSG1, SSTR5,
SLCO4A1, CLDN14, ZFP92, POU2AF1, BOLA3, PHOX2B, STUB1, FNTB, CCR9, HS3ST1, F5, PATL2, TCF21, TEKT1, PLK1, SACK1D, GSTO1, LGALS4, KRT13, MPZ, NHLH2, EPPK1, MS4A5, SHARPIN, BACC1,
MDK, CLCN5, SMIM19, SLC25A33, NHS, TLX1, ALDH1A1, SPN, AIRIM, COX6B2, TRIM56, KIF26B, YARS1, TBPL2, RCBTB1, ZNF326, FLYWCH2, SHBG, KAZALD1, C15orf61, RNASEH2C, CLEC6A, PSEN2, LAMB3, PRR15,
PCSK9

Gene list: Taenia tecta, dorsal part, layer 1
